positive regulation of G2/MI transition of meiotic cell cycle (GO:0110032)
Mus musculus, miEAA, GO Annotations indirect mature

microRNAs (3):
- mmu-miR-22-3p
- mmu-miR-290a-5p
- mmu-miR-292a-5p
